# Hearing Loss, Noise-Induced

Organism: Homo sapiens
Source: Harmonizome dataset HuGE Navigator Gene-Phenotype Associations
Set type: phenotype
Association: gene-phenotype associations by automated GWAS curation
Measurement: genetic association by text-mining

Genes (37):
GJB6 MT-TS1 ACE IL6 GJB1 SLC12A2 HSPA1A GJB4 SOD1 OGG1 CLCNKB HSPA1B IL4R SOD2 CAT HSPA2 PON2 KCNQ1 PON1 GRHL2 KCNE1 KCNQ4 DNMT1 GJB3 DFNB13
GPX1 IL1B GJB2 CDH23 KCNJ10 HSPA1L WFS1 GSTP1 PCDH15 GSTM1 NR4A2 GSTT1
